DLX1 (distal-less homeobox 1)
Homo sapiens, ChEA3 tissue library, circulatory

Content: genes co-expressed with the factor in samples of this tissue

Co-expressed genes (300):
RIPK4, PAX2, NBEAP3, UGT2B7, RBM11, TP73, NOTUM, LARGE2, MNX1, S100A2, NETO1, AP1M2, FBXO2, ZIC2, ZBED10P, C1QL1, USP43, CD70, RASGEF1C, CA10, CSPG5, TERT, LSR, DDX27, LRRN4,
KREMEN2, MT1JP, MANEAL, EGR4, CAPSL, C1QL4, TINAG, KRT8, UCN2, PKP3, KIAA0319, SEPTIN14P12, IL22RA1, LRTM2, MAD2L2, NCOR1P1, HENMT1, VSTM1, ARHGEF16, NEUROG2, BEGAIN, CDC42BPG, CATSPERZ, PDZK1IP1, ADGRB1,
LY6K, KCTD14, PHF21B, ZBED2, INSM2, SPINT2, FBXL16, BRSK2, STRA13, HMSD, PDZD4, NUDT1, HOXD11, SLC48A1, OTX1, RHEBL1, HSD17B10, PRSS22, KHDC1L, MATN4, B4GALNT1, CCNO, GJB3, ENO1, RARRES2P6,
HUS1B, KIF2C, CATSPERQ, PROC, FAM241B, LHX1, H2AB3, KRT32, PKMYT1, DBNDD2, ID1, GALNT14, NSUN5, ACOT4, E2F1, CDRT15P10, DHDH, RECQL4, MYBL2, AC007325.4, TMEM52, GPR3, PRR5-ARHGAP8, SPDEF, CLDN9,
RP11-501C14.7, NELFCD, CLPSL2, GSS, FAM81A, CYP4F29P, CDT1, KISS1R, TMEM191B, CRYBG2, NMD3P1, CNFN, MT1E, SYP, KRT16, ZNF593, UBE2S, BCL2L12, APOBEC3B, TRAIP, BAIAP2L1, RAP1GAP, KIRREL2, TRIML1, MT1XP1,
FAHD2B, MCIDAS, POU5F1, CHMP1A, RP13-726E6.2, RBFA, CTSV, GRIN2C, HNF1B, CAMSAP3, RP4-800M22.1, DRC10, GAD1, NCAPH2, GPRIN1, SPATA33, SERPINA6, TMEM89, F8A1, RAB19, RIMS3, CITED4, LAGE3, CFAP144, MAPK8IP2,
NFS1, ZNF602P, DLL3, CYC1, ADM5, GPRC5D, GREP1, TRIM7, LA16C-60H5.7, IFNLR1, XK, RTN4R, H2AB2, ITPKA, MT2A, ATOH7, S100A6, E2F2, IRX2-DT, ACOT1, PQBP1, HMGB2P1, ACTR5, DDR1, METTL1,
CCNE1, CTAGE8, PADI1, TRAPPC2L, PDF, CDK5RAP1, RPS6KA1, AKR7A3, TGFA, FAM43B, NMU, TOMM40, ELFN1, WFDC2, PLP2, SLCO4A1, SLC35H1, RP11-109N23.6, CFAP73, CFAP90, SYNGR4, CLPTM1L, SHISA8, MAP7, RP1-34B20.4,
AC016292.3, HOXC13, IRX5, ALKBH2, SYNGR3, SUV39H1, SPMAP2, SLC26A10P, EBI3, SACK1H, ADRM1, HMCES, CDCA5, ASPNAT, TIMM17B, DMKN, WDR62, MTG2, AUNIP, TRIP13, FAM209A, CORT, CTNNBL1, RIPPLY2, SYT8,
OVOL2, UBE2C, CYP27B1, RP11-173M1.5, H2AX, TUBB8P7, SPDYE17, DNAI1, PLEKHG4B, RHOV, MVD, OR2AT1P, SDHB, EPHA6, KRTAP2-4, PIMREG, ROPN1L, HSPBP1, DLX2, BRD9, GRB7, TUBB8B, STK32C, BOP1, GPR156,
HESX1, NRG2, ATAD3B, FAM156B, LRRC61, RP13-644M16.5, LBX1, SDC4, SNRPB, RRP1, PSMC3IP, ATAD3A, PRKCZ, ADORA1, NOC2L, PDRG1, SFN, PPFIA3, DUSP9, C19orf33, C8orf33, RHOF, ACAA2, HES6, RBBP8,
KAAG1, TK1, GALR2, ACY3, SMKR1, TUBB7P, BRIX1, SMIM45, MRPS24, CTAGE4, RRP9, MT1F, GPKOW, GPR39, SACK1B, TTC23L, OR2B6, CDK5R2, GLTPD2, EIF6, GPRC5C, WWC1, PCNA, ORC1, TMEM160
